# 17699800-Table1

Organism: Homo sapiens
Source: Harmonizome dataset GeneSigDB Published Gene Signatures
Set type: PubMedID
Association: gene-PubMedID associations by PubMedID of publication reporting gene signature
Measurement: association by data aggregation

Genes (54):
ATF3, BHLHE40, BIRC3, BTG2, CNOT7, CREB5, CUL1, DDIT3, EGR1, EGR3, EGR4, ETS2, FOS, FOSB, FOSL1, FOSL2, FOXQ1, GADD45A, GADD45B, GDF15, GTF2E2, HDAC1, HDAC2, HERPUD1, HOXA3,
HSP90B1, HSPA5, IER3, INHBA, JUN, JUNB, KLF10, KLF2, KLF6, LUC7L3, MAEA, MCL1, MORF4, MORF4L1, MYC, NR4A1, NR4A2, PDCD6, PDIA4, PHLDA1, PHLDA2, RELB, RXRA, SUPT16H, TCF3,
TFB1M, TFB2M, VCP, XBP1

Study: PMID:17699800
Link: http://genesigdb.org/genesigdb/signaturedetail.jsp?signatureId=17699800-Table1
